# SMAD3 mouse

Organism: Mus musculus
Source: Enrichr library TRRUST Transcription Factors 2019
Set type: curated targets of a transcription factor
Resource: https://www.grnpedia.org/trrust/

Genes (49):
- Il31 (interleukin 31)
- Tnfsf13b (tumor necrosis factor (ligand) superfamily, member 13b)
- Ccn3 (cellular communication network factor 3)
- Nedd9 (neural precursor cell expressed, developmentally down-regulated gene 9)
- Plau (plasminogen activator, urokinase)
- Il2 (interleukin 2)
- Cldn3 (claudin 3)
- Runx2 (runt related transcription factor 2)
- Cdkn2b (cyclin dependent kinase inhibitor 2B)
- Angptl2 (angiopoietin-like 2)
- Enpp1 (ectonucleotide pyrophosphatase/phosphodiesterase 1)
- Tpt1 (tumor protein, translationally-controlled 1)
- Serpine1 (serine (or cysteine) peptidase inhibitor, clade E, member 1)
- Fbln5 (fibulin 5)
- Gadd45b (growth arrest and DNA-damage-inducible 45 beta)
- Ocln (occludin)
- Gsc (goosecoid homeobox)
- Pparg (peroxisome proliferator activated receptor gamma)
- Tpsab1 (tryptase alpha/beta 1)
- Myc (Myc proto-oncogene, bHLH transcription factor)
- Foxp3 (forkhead box P3)
- Cdh1 (cadherin 1)
- H19 (H19, imprinted maternally expressed transcript)
- Dapk1 (death associated protein kinase 1)
- Fn1 (fibronectin 1)
- Col1a2 (collagen, type I, alpha 2)
- Il23a (interleukin 23, alpha subunit p19)
- Tagln (transgelin)
- Sirt1 (sirtuin 1)
- Mmp9 (matrix metallopeptidase 9)
- Mir433 (microRNA 433)
- Fshb (follicle stimulating hormone beta)
- Il9 (interleukin 9)
- Col2a1 (collagen, type II, alpha 1)
- Gast (gastrin)
- Jun (Jun proto-oncogene, AP-1 transcription factor subunit)
- Sstr2 (somatostatin receptor 2)
- Myocd (myocardin)
- Vegfa (vascular endothelial growth factor A)
- Psme3 (proteaseome (prosome, macropain) activator subunit 3 (PA28 gamma, Ki))
- Ccl2 (C-C motif chemokine ligand 2)
- Acta2 (actin alpha 2, smooth muscle, aorta)
- Ccn2 (cellular communication network factor 2)
- Smad7 (SMAD family member 7)
- Rif1 (replication timing regulatory factor 1)
- Cxadr (coxsackie virus and adenovirus receptor)
- Snai1 (snail family zinc finger 1)
- Lgals9 (lectin, galactose binding, soluble 9)
- Ppargc1a (peroxisome proliferative activated receptor, gamma, coactivator 1 alpha)
